# myelinating Schwann cell

Organism: Danio rerio
Source: FishEnrichr library Phenotype GeneRIF Predicted zscore
Set type: genes predicted for the term from their co-expression with genes already linked to it

Genes (79):
- fzd7b (frizzled class receptor 7b)
- ccnd1 (cyclin D1)
- and1 (actinodin1)
- gspt1l (G1 to S phase transition 1, like)
- brd2a (bromodomain containing 2a)
- tcf3a (transcription factor 3a)
- apela (apelin receptor early endogenous ligand)
- dkc1 (dyskerin pseudouridine synthase 1)
- etv4 (ETS variant transcription factor 4)
- pnn (pinin, desmosome associated protein)
- llgl2 (LLGL scribble cell polarity complex component 2)
- nucleolin (nucleolin multifunctional protein)
- asb11 (ankyrin repeat and SOCS box containing 11)
- cyp26a1 (cytochrome P450 family 26 subfamily A member 1)
- dock1 (dedicator of cytokinesis 1)
- ryk (receptor like tyrosine kinase)
- cdh1 (cadherin 1, type 1, E-cadherin (epithelial))
- pak4 (p21 protein (Cdc42/Rac)-activated kinase 4)
- ror2 (receptor tyrosine kinase-like orphan receptor 2)
- bmp2b (bone morphogenetic protein 2b)
- snu13b (SNU13 homolog, small nuclear ribonucleoprotein b (U4/U6.U5))
- ssrp1a (structure specific recognition protein 1a)
- vap (vascular associated protein)
- amotl2a (angiomotin like 2a)
- elavl1a (ELAV like RNA binding protein 1a)
- tp53 (tumor protein p53)
- hcfc1a (host cell factor C1a)
- rac1a (Rac family small GTPase 1a)
- ctcf (CCCTC-binding factor (zinc finger protein))
- slc43a1a (solute carrier family 43 member 1a)
- cnot8 (CCR4-NOT transcription complex, subunit 8)
- pard6gb (par-6 family cell polarity regulator gamma b)
- hdac1 (histone deacetylase 1)
- irag2 (inositol 1,4,5-triphosphate receptor associated 2)
- snai1b (snail family zinc finger 1b)
- ctnnb2 (catenin, beta 2)
- stat3 (signal transducer and activator of transcription 3 (acute-phase response factor))
- mmp11a (matrix metallopeptidase 11a)
- rock2a (rho-associated, coiled-coil containing protein kinase 2a)
- fgfr1a (fibroblast growth factor receptor 1a)
- disp1 (dispatched RND transporter family member 1)
- plxnb2a.1 (plexin b2a, tandem duplicate 1)
- ncaph (non-SMC condensin I complex, subunit H)
- pou5f3 (POU domain, class 5, transcription factor 3)
- prdm5 (PR domain containing 5)
- akap12b (A-kinase anchoring protein 12b)
- fbln1 (fibulin 1)
- yap1 (Yes1 associated transcriptional regulator)
- tbx16 (T-box transcription factor 16)
- ddx39ab (DExD-box helicase 39Ab)
- nanog (nanog homeobox)
- musk (muscle, skeletal, receptor tyrosine kinase)
- vangl2 (VANGL planar cell polarity protein 2)
- dvl2 (dishevelled segment polarity protein 2)
- and2 (actinodin2)
- hmcn2 (hemicentin 2)
- dtl (denticleless E3 ubiquitin protein ligase adapter)
- cdc25b (cell division cycle 25B)
- smad5 (SMAD family member 5)
- smarcc1a (SWI/SNF related BAF chromatin remodeling complex subunit C1a)
- sall4 (spalt-like transcription factor 4)
- fbl (fibrillarin rRNA 2'-O-methyltransferase)
- itga8 (integrin subunit alpha 8)
- cdt1 (chromatin licensing and DNA replication factor 1)
- ncapd2 (non-SMC condensin I complex, subunit D2)
- acvr2ba (activin A receptor type 2Ba)
- esco2 (establishment of sister chromatid cohesion N-acetyltransferase 2)
- aspm (assembly factor for spindle microtubules)
- vclb (vinculin b)
- snai1a (snail family zinc finger 1a)
- ctnna1 (catenin alpha 1)
- hes1 (hes family bHLH transcription factor 1)
- ezh2 (enhancer of zeste 2 polycomb repressive complex 2 subunit)
- itga5 (integrin subunit alpha 5)
- smarca4a (SWI/SNF related BAF chromatin remodeling complex subunit ATPase 4a)
- cdc6 (cell division cycle 6 homolog (S. cerevisiae))
- uhrf1 (ubiquitin-like with PHD and ring finger domains 1)
- rrm2 (ribonucleotide reductase M2 polypeptide)
- nipblb (NIPBL cohesin loading factor b)
